Gene list: Venezuelan equine encephalitis virus E1 envelope glycoprotein (gene: 26S mRNA)
Species: Homo sapiens
Database: Enrichr library Virus-Host PPI P-HIPSTer 2020
Set type: human proteins that interact, or are predicted to interact, with a virus or viral protein
Resource: http://phipster.org/

Genes (15):
- BRCA1 (BRCA1 DNA repair associated)
- FN1 (fibronectin 1)
- GRB2 (growth factor receptor bound protein 2)
- ITGA4 (integrin subunit alpha 4)
- SMAD3 (SMAD family member 3)
- SRC (SRC proto-oncogene, non-receptor tyrosine kinase)
- STAT1 (signal transducer and activator of transcription 1)
- STAT3 (signal transducer and activator of transcription 3)
- VCAM1 (vascular cell adhesion molecule 1)
- YWHAB (tyrosine 3-monooxygenase/tryptophan 5-monooxygenase activation protein beta)
- YWHAE (tyrosine 3-monooxygenase/tryptophan 5-monooxygenase activation protein epsilon)
- YWHAG (tyrosine 3-monooxygenase/tryptophan 5-monooxygenase activation protein gamma)
- YWHAH (tyrosine 3-monooxygenase/tryptophan 5-monooxygenase activation protein eta)
- YWHAQ (tyrosine 3-monooxygenase/tryptophan 5-monooxygenase activation protein theta)
- YWHAZ (tyrosine 3-monooxygenase/tryptophan 5-monooxygenase activation protein zeta)
